GO term: lipoteichoic acid immune receptor activity
Species: Sus scrofa
Database: Gene Ontology annotations
Description: Combining with lipoteichoic acid and transmitting the signal to initiate an innate immune response.
Identifier: GO:0070892
Parent terms: is a pattern recognition receptor activity
Aspect: molecular function
Evidence codes: IEA electronic annotation; ISS sequence or structural similarity

Genes annotated directly (1):
- FCN2 (ficolin 2): enables, IEA; ISS
